Organism: Homo sapiens
Source: Enrichr library Epigenomics Roadmap HM ChIP-seq
Set type: genes marked by a histone modification in a cell type, from ChIP-seq
Resource: http://www.roadmapepigenomics.org/

Genes (213):
A1BG, ABHD16B, ACTL7A, ACTN2, ADAM32, ADH1A, ADH1B, ADH1C, AKNA, ANGPTL3, ASPRV1, ATP6AP1L, BRD4, C1QTNF3, CAPNS2, CBY3, CCDC17, CD37, CDRT4, CHML, COL6A1, COL8A2, COLEC11, CRYGS, DCDC2B,
DDI1, DNAJB7, DPH3, DPH3P1, DQX1, ERAS, ERVFRD-1, FAIM, FHDC1, FILIP1L, FOXO3, GABRR2, GDPD3, GP1BA, GPR146, GPR45, HCAR2, HCAR3, HP, HPR, HUS1B, IFNE, IFNK, IGFLR1, IL1R2,
ITGAE, ITPRIP, KCNJ14, KCNV2, KDM6B, KRT86, LAG3, LARP4B, LAT, LPAR6, LRRC17, LRRC19, LUC7L2, MAB21L2, MEG8, MEIS3, MEIS3P1, MEIS3P2, MGAT5, MIR103A1, MIR103A2, MIR106B, MIR107, MIR1197, MIR127,
MIR130A, MIR135A1, MIR136, MIR185, MIR186, MIR195, MIR205, MIR22, MIR26A2, MIR299, MIR3064, MIR30D, MIR32, MIR326, MIR331, MIR339, MIR374C, MIR377, MIR380, MIR410, MIR432, MIR452, MIR485, MIR494, MIR496,
MIR568, MIR598, MIR668, MIR671, MIR711, MIR770, MIR877, MIR93, MIR98, MIRLET7A3, MPHOSPH9, MYO1G, NRON, OR10AD1, OR2AK2, OR2C1, OR2L2, OR2L3, OR2L5, OR2L8, OR52I1, OR52I2, OR7A10, OR7A17, P2RY12,
PCDHGB8P, PCDHGC5, PER1, PIK3C2A, PLEKHG4, POLN, POU5F2, PTAFR, PTPN6, R3HDM2, RAPH1, RGS12, RNF183, SCARF1, SEC16B, SEMA4D, SHANK2, SIPA1L2, SLC28A2, SLC2A9, SLC4A5, SLC4A7, SLITRK3, SNORA64, SNORD34,
SOAT2, SOD2, SPDYE4, SPON2, STX6, TAS2R19, TAS2R20, TAS2R30, TAS2R31, TAS2R33, TAS2R36, TAS2R4, TAS2R43, TAS2R45, TAS2R46, TAS2R50, TAS2R60, TBX19, TCP10L, TDRD6, TEDDM1, TIAM2, TMPRSS5, TNNI2, TNRC6C,
TP53TG5, TREX2, TSSK4, UCP3, USP17L1, USP17L10, USP17L11, USP17L12, USP17L13, USP17L15, USP17L17, USP17L18, USP17L19, USP17L2, USP17L20, USP17L21, USP17L22, USP17L24, USP17L25, USP17L26, USP17L27, USP17L28, USP17L29, USP17L3, USP17L30,
USP17L4, USP17L5, USP17L6P, USP17L7, USP17L8, UTP14A, UTP14C, UTRN, VSIG8, YY2, ZMYM3, ZNF185, ZNF865

Gene list: H3K36me3 Breast Myoepithelial Cells
